GO term: glycolipid transport
Species: Candida tropicalis MYA-3404
Database: Gene Ontology annotations
Description: The directed movement of glycolipids, compounds containing (usually) 1-4 linked monosaccharide residues joined by a glycosyl linkage to a lipid, into, out of or within a cell, or between cells, by means of some agent such as a transporter or pore.
Identifier: GO:0046836
Parent terms: is a lipid transport; is a carbohydrate derivative transport
Aspect: biological process
Evidence codes: IEA electronic annotation

Genes annotated directly (1):
- HET1 (Het1p): acts upstream of or within, IEA
